# outer kinetochore

Organism: Homo sapiens
Source: Gene Ontology annotations
Aspect: cellular component
Evidence codes: IBA biological aspect of ancestor; IDA direct assay; IEA electronic annotation; TAS traceable author statement

The region of a kinetochore most external to centromeric DNA; this outer region mediates kinetochore-microtubule interactions.

Genes annotated directly (20):
- MIS12 (MIS12 kinetochore complex component): part of, IDA PMID:24530301
- DSN1 (DSN1 component of MIS12 kinetochore complex): part of, IDA PMID:24530301
- BUB1 (BUB1 mitotic checkpoint serine/threonine kinase): part of, IDA PMID:22331848
- CCNB1 (cyclin B1): part of, IDA PMID:18195732
- BUB1B (BUB1 mitotic checkpoint serine/threonine kinase B): part of, IDA PMID:19468067; IDA PMID:22331848; IEA
- PMF1 (polyamine modulated factor 1): part of, IDA PMID:24530301
- ZWINT (ZW10 interacting kinetochore protein): part of, IDA PMID:24530301
- SPC24 (SPC24 component of NDC80 kinetochore complex): part of, IDA PMID:24530301
- KNL1 (kinetochore scaffold 1): part of, IDA PMID:24530301
- SKA2 (spindle and kinetochore associated complex subunit 2): part of, IDA PMID:17093495; IDA PMID:19289083; IDA PMID:28479321; IEA; 1 more
- SKA3 (spindle and kinetochore associated complex subunit 3): part of, IDA PMID:19289083; IDA PMID:19646878; IDA PMID:28479321; IEA; 1 more
- SPDL1 (spindle apparatus coiled-coil protein 1): part of, IDA PMID:19468067; IBA; IEA
- NSL1 (NSL1 component of MIS12 kinetochore complex): part of, IDA PMID:24530301
- BOD1 (biorientation of chromosomes in cell division 1): part of, IDA PMID:17938248
- SPC25 (SPC25 component of NDC80 kinetochore complex): part of, IDA PMID:24530301
- NUF2 (NUF2 component of NDC80 kinetochore complex): part of, IDA PMID:24530301
- PLK1 (polo like kinase 1): part of, IDA PMID:18195732
- CENPF (centromere protein F): part of, TAS PMID:12974617; IDA PMID:7542657; IDA PMID:7642639; IDA PMID:7904902
- SKA1 (spindle and kinetochore associated complex subunit 1): part of, IDA PMID:17093495; IDA PMID:19289083; IDA PMID:26981768; IDA PMID:28479321; 1 more
- NDC80 (NDC80 kinetochore complex component): part of, IDA PMID:18195732; IDA PMID:24530301

Identifier: GO:0000940
Synonyms: condensed chromosome outer kinetochore; condensed nuclear chromosome outer kinetochore; outer kinetochore of condensed chromosome; outer kinetochore of condensed nuclear chromosome
Parent terms: is a protein-containing complex; part of kinetochore
Child terms with annotated genes: MIS12/MIND type complex (4); Ndc80 complex (4); SKA complex (3); Knl1/Spc105 complex (2)
